Organism: Mus musculus
Source: Alliance of Genome Resources curated wild-type expression (part 1 of 2)
Aspect: anatomical structure
Further genes annotated only to more specific terms: 1040

Genes expressed here (1264):
- 2610021A01Rik: (TS23, RNA in situ)
- A630001G21Rik: (TS23, RNA in situ)
- Aatf: (TS23, RNA in situ)
- Abcd1: (TS23, RNA in situ)
- Acta1: (TS27, RNA in situ)
- Acta2: (TS25, RNA in situ)
- Actg2: (TS25, RNA in situ)
- Adgre1: (TS25, RNA in situ)
- Adipor1: (TS23, RNA in situ)
- Adipor2: (TS23, RNA in situ)
- Adnp2: (TS23, RNA in situ)
- Aebp2: (TS23, RNA in situ)
- Aff3: (TS23, RNA in situ)
- Ahnak: (TS23, RNA in situ)
- Ajuba: (TS23, RNA in situ)
- Akap10: (TS23, RNA in situ)
- Akna: (TS23, RNA in situ)
- Akt1: (TS23, RNA in situ)
- Akt2: (TS23, RNA in situ)
- Alcam: (TS23, RNA in situ)
- Aldh1a2 (aldehyde dehydrogenase family 1, subfamily A2): (TS23, RNA in situ) PMID:18393306
- Aldh1a3: (TS23, RNA in situ) PMID:18393306; (TS27, RNA in situ) PMID:18393306
- Alx1: (TS23, RNA in situ)
- Alx4: (TS23, RNA in situ)
- Amacr: (TS23, RNA in situ)
- Amfr: (TS23, RNA in situ)
- Amhr2: (TS25, RNA in situ)
- Anapc11: (TS23, RNA in situ)
- Ankfy1: (TS23, RNA in situ)
- Ankrd40: (TS23, RNA in situ)
- Anp32a: (TS23, RNA in situ)
- Anxa8: (TS27, RNA in situ)
- Apc: (TS23, RNA in situ)
- Ar: (TS23, RNA in situ); (TS26, immunohistochemistry) PMID:11735006; 1 more
- Arcn1: (TS23, RNA in situ)
- Arf1: (TS23, RNA in situ)
- Arhgef12: (TS23, RNA in situ)
- Arid1a: (TS23, RNA in situ)
- Arid3a: (TS23, RNA in situ)
- Arid5b: (TS23, RNA in situ)
- Arnt: (TS23, RNA in situ); (TS25, RNA in situ) PMID:12502753
- Arnt2: (TS25, RNA in situ) PMID:12502753; (TS23, RNA in situ)
- Arrb1: (TS23, RNA in situ)
- Arsa: (TS23, RNA in situ)
- Ascl1 (achaete-scute family bHLH transcription factor 1): (TS23, RNA in situ)
- Asf1a: (TS23, RNA in situ)
- Asf1b: (TS23, RNA in situ)
- Ash2l: (TS23, RNA in situ)
- Asz1: (TS23, RNA in situ)
- Atf1 (activating transcription factor 1): (TS23, RNA in situ)
- Atf2: (TS23, RNA in situ)
- Atf5: (TS23, RNA in situ)
- Atf7: (TS23, RNA in situ)
- Atoh1 (atonal bHLH transcription factor 1): (TS23, RNA in situ)
- Atoh7: (TS23, RNA in situ)
- Atp1b1: (TS23, RNA in situ)
- Atp6v0e2: (TS23, RNA in situ)
- Atxn1: (TS23, RNA in situ)
- Axin2: (TS23, RNA in situ); (TS25, RNA in situ); 1 more
- Bach1 (BTB and CNC homology 1, basic leucine zipper transcription factor 1): (TS23, RNA in situ)
- Bach2: (TS23, RNA in situ)
- Bard1: (TS23, RNA in situ)
- Barx1: (TS23, RNA in situ)
- Barx2: (TS23, RNA in situ)
- Bax: (TS23, RNA in situ)
- Baz1a: (TS23, RNA in situ)
- Baz2a: (TS25, RNA in situ)
- Baz2b: (TS23, RNA in situ)
- Bbx: (TS23, RNA in situ)
- Bcl11b: (TS23, RNA in situ)
- Bcl6b: (TS23, RNA in situ)
- Birc2: (TS23, RNA in situ)
- Birc5: (TS23, RNA in situ)
- Bmi1: (TS25, RNA in situ)
- Bmp2: (TS25, RNA in situ)
- Bmp3: (TS23, RNA in situ)
- Bmp7: (TS25, knock-in reporter) PMID:19159697; (TS27, knock-in reporter) PMID:19159697
- Bmpr1a: (TS23, RNA in situ)
- Bmyc: (TS23, RNA in situ)
- Boc: (TS23, RNA in situ)
- Bptf: (TS23, RNA in situ)
- Brap: (TS23, RNA in situ)
- Brca1: (TS23, RNA in situ)
- Brcc3: (TS23, RNA in situ)
- Brd1: (TS23, RNA in situ)
- Brd2: (TS23, RNA in situ)
- Brd4: (TS23, RNA in situ)
- Brpf1: (TS23, RNA in situ)
- Bspry: (TS23, RNA in situ)
- Btaf1: (TS23, RNA in situ)
- Btbd9: (TS23, RNA in situ)
- Btrc: (TS23, RNA in situ)
- Bzw2: (TS23, RNA in situ)
- Cacna1b: (TS23, RNA in situ)
- Cacna1c (calcium channel, voltage-dependent, L type, alpha 1C subunit): (TS23, RNA in situ)
- Cacna2d2: (TS23, RNA in situ)
- Cacng2: (TS23, RNA in situ)
- Cacng7: (TS23, RNA in situ)
- Cacybp: (TS23, RNA in situ)
- Cand1: (TS23, RNA in situ)
- Capn15: (TS23, RNA in situ)
- Casz1 (castor zinc finger 1): (TS23, RNA in situ)
- Cbfa2t2: (TS23, RNA in situ)
- Cbfa2t3: (TS23, RNA in situ)
- Cbl: (TS23, RNA in situ)
- Cblc: (TS23, RNA in situ)
- Ccl27a: (TS23, RNA in situ)
- Ccl27b: (TS23, RNA in situ)
- Ccl4: (TS23, RNA in situ)
- Ccnd2: (TS23, RNA in situ)
- Cd24a: (TS28, RNA in situ); (TS25, RNA in situ)
- Cd34: (TS25, RNA in situ)
- Cd44: (TS25, RNA in situ)
- Cdc42: (TS23, RNA in situ)
- Cdh1: (TS25, RNA in situ); (TS28, RNA in situ)
- Cdx2: (TS23, RNA in situ)
- Cdx4: (TS23, RNA in situ)
- Cebpa: (TS23, RNA in situ)
- Cebpb: (TS23, RNA in situ)
- Cebpg: (TS23, RNA in situ)
- Cenpb: (TS23, RNA in situ)
- Cers6: (TS23, RNA in situ)
- Chd1l: (TS23, RNA in situ)
- Chd3: (TS23, RNA in situ)
- Chd4: (TS23, RNA in situ)
- Chd8: (TS23, RNA in situ)
- Chek2: (TS23, RNA in situ)
- Chrm1: (TS23, RNA in situ)
- Chrnb2: (TS23, RNA in situ)
- Cirsr: (TS23, RNA in situ)
- Cited2 (Cbp/p300-interacting transactivator, with Glu/Asp-rich carboxy-terminal domain, 2): (TS23, RNA in situ)
- Ciz1: (TS23, RNA in situ)
- Clip3: (TS23, RNA in situ)
- Cnn3: (TS23, RNA in situ)
- Cnot4: (TS23, RNA in situ)
- Cnot6l: (TS23, RNA in situ)
- Cnot7: (TS23, RNA in situ)
- Cnot8: (TS23, RNA in situ)
- Col18a1: (TS23, RNA in situ)
- Col1a2: (TS23, RNA in situ)
- Col3a1 (collagen, type III, alpha 1): (TS23, RNA in situ)
- Cop1: (TS23, RNA in situ)
- Cops4: (TS23, RNA in situ)
- Cops5: (TS23, RNA in situ)
- Cops6: (TS23, RNA in situ)
- Cphx1: (TS23, RNA in situ)
- Cpq: (TS23, RNA in situ)
- Cpsf4: (TS23, RNA in situ)
- Cr1l: (TS23, RNA in situ)
- Crabp1: (TS25, RNA in situ)
- Creb1 (cAMP responsive element binding protein 1): (TS23, RNA in situ)
- Creb3: (TS23, RNA in situ)
- Creb3l1: (TS23, RNA in situ)
- Creb3l3: (TS23, RNA in situ)
- Creb3l4: (TS23, RNA in situ)
- Crebbp: (TS23, RNA in situ)
- Crip1: (TS23, RNA in situ)
- Crip2 (cysteine rich protein 2): (TS23, RNA in situ)
- Crip3: (TS23, RNA in situ)
- Crk: (TS23, RNA in situ)
- Crlf1: (TS23, RNA in situ)
- Cse1l: (TS23, RNA in situ)
- Csf1r (colony stimulating factor 1 receptor): (TS23, RNA in situ)
- Csnk1d: (TS23, RNA in situ)
- Csnk1e: (TS23, RNA in situ)
- Csnk1g2: (TS23, RNA in situ)
- Csnk2a2: (TS23, RNA in situ)
- Csrp1: (TS23, RNA in situ)
- Ctcf: (TS23, RNA in situ)
- Ctdsp1 (CTD small phosphatase 1): (TS23, RNA in situ)
- Ctdsp2: (TS23, RNA in situ)
- Ctsh: (TS23, RNA in situ)
- Cttn: (TS23, RNA in situ)
- Cux1: (TS23, RNA in situ)
- Cx3cr1: (TS23, RNA in situ)
- Cxcl12: (TS23, RNA in situ)
- Cxxc1: (TS23, RNA in situ)
- Cyfip2: (TS23, RNA in situ)
- Cyp26b1: (TS23, RNA in situ) PMID:18393306
- D17H6S56E-5: (TS23, RNA in situ)
- Daam1: (TS23, RNA in situ)
- Daam2 (dishevelled associated activator of morphogenesis 2): (TS23, RNA in situ)
- Daxx: (TS23, RNA in situ)
- Dbp: (TS23, RNA in situ)
- Dcp1a: (TS23, RNA in situ)
- Dcun1d5: (TS23, RNA in situ)
- Ddr2 (discoidin domain receptor family, member 2): (TS25, RNA in situ)
- Deaf1: (TS23, RNA in situ)
- Dgkk: (TS26, immunohistochemistry) PMID:26162297
- Dhcr7: (TS23, RNA in situ)
- Dkk2: (TS23, RNA in situ)
- Dkk3: (TS23, RNA in situ)
- Dlx1: (TS23, RNA in situ)
- Dlx2: (TS23, RNA in situ)
- Dlx3: (TS23, RNA in situ)
- Dlx5 (distal-less homeobox 5): (TS23, RNA in situ)
- Dmrt2: (TS23, RNA in situ)
- Dmrta1 (doublesex and mab-3 related transcription factor like family A1): (TS23, RNA in situ)
- Dmtf1: (TS23, RNA in situ)
- Dnmt1: (TS28, RNA in situ); (TS24, RNA in situ); 3 more
- Dnmt3a: (TS28, RNA in situ); (TS26, RNA in situ); 3 more
- Dnmt3b: (TS26, RNA in situ); (TS25, RNA in situ); 3 more
- Dpf1: (TS23, RNA in situ)
- Dpf2: (TS23, RNA in situ)
- Dr1: (TS23, RNA in situ)
- Dsg2: (TS23, RNA in situ)
- Dtna: (TS23, RNA in situ)
- Dtx1: (TS23, RNA in situ)
- Dtx3: (TS23, RNA in situ)
- Dtx4: (TS23, RNA in situ)
- Dusp3: (TS23, RNA in situ)
- Duxbl1: (TS23, RNA in situ)
- Dvl3 (dishevelled segment polarity protein 3): (TS23, RNA in situ)
- E2f1 (E2F transcription factor 1): (TS23, RNA in situ)
- E2f3: (TS23, RNA in situ)
- E2f4: (TS23, RNA in situ)
- E2f7: (TS23, RNA in situ)
- E4f1: (TS23, RNA in situ)
- Eaf2: (TS25, RNA in situ)
- Ebf2: (TS23, RNA in situ)
- Ebf3: (TS25, RNA in situ); (TS23, RNA in situ)
- Ebf4 (early B cell factor 4): (TS23, RNA in situ)
- Ecrg4: (TS27, RNA in situ)
- Ednra: (TS23, RNA in situ)
- Ednrb (endothelin receptor type B): (TS23, RNA in situ)
- Eed: (TS23, RNA in situ)
- Efnb1: (TS23, RNA in situ)
- Egr1: (TS23, RNA in situ)
- Egr2: (TS23, RNA in situ)
- Egr3: (TS23, RNA in situ)
- Egr4 (early growth response 4): (TS23, RNA in situ)
- Eif2b2: (TS23, RNA in situ)
- Eif3f: (TS23, RNA in situ)
- Elf1: (TS23, RNA in situ)
- Elf2: (TS23, RNA in situ)
- Elf3: (TS25, RNA in situ); (TS23, RNA in situ)
- Elf4: (TS23, RNA in situ)
- Elf5: (TS23, RNA in situ)
- Elk4: (TS23, RNA in situ)
- Elp5 (elongator acetyltransferase complex subunit 5): (TS23, RNA in situ)
- Ensa: (TS23, RNA in situ)
- Epha1 (Eph receptor A1): (TS23, RNA in situ)
- Epha3: (TS23, RNA in situ)
- Epha4: (TS23, RNA in situ)
- Epha5: (TS23, RNA in situ)
- Epha7: (TS23, RNA in situ)
- Ephb1: (TS25, RNA in situ)
- Ephb4: (TS23, RNA in situ)
- Epor: (TS23, RNA in situ)
- Erbb2: (TS23, RNA in situ)
- Ercc6: (TS23, RNA in situ)
- Erg: (TS23, RNA in situ)
- Esr1 (estrogen receptor 1 (alpha)): (TS23, RNA in situ); (TS27, immunohistochemistry) PMID:26598695; 1 more
- Esr2: (TS24, RNA in situ) PMID:10330493
- Esrra: (TS23, RNA in situ)
- Esrrb: (TS23, RNA in situ)
- Esrrg: (TS23, RNA in situ); (TS25, RNA in situ)
- Ets1 (Ets proto-oncogene 1, transcription factor): (TS25, RNA in situ); (TS23, RNA in situ)
- Etv1: (TS25, RNA in situ); (TS23, RNA in situ)
- Etv2: (TS23, RNA in situ)
- Etv3: (TS23, RNA in situ)
- Etv4: (TS23, RNA in situ)
- Etv5: (TS23, RNA in situ)
- Evx1: (TS23, RNA in situ)
- Evx2: (TS23, RNA in situ)
- Ewsr1 (Ewing sarcoma breakpoint region 1): (TS23, RNA in situ)
- Exoc2: (TS23, RNA in situ)
- Eya4: (TS23, RNA in situ)
- Ezh1: (TS23, RNA in situ)
- Fabp3: (TS23, RNA in situ)
- Fas: (TS23, RNA in situ)
- Fblim1: (TS23, RNA in situ)
- Fbxo11: (TS23, RNA in situ)
- Ferd3l: (TS23, RNA in situ)
- Fgd5: (TS23, RNA in situ)
- Fgf10: (TS25, RNA in situ); (TS23, RNA in situ)
- Fgf9: (TS25, RNA in situ)
- Fgfr1: (TS23, RNA in situ)
- Fhl1: (TS23, RNA in situ)
- Fhl2: (TS23, RNA in situ)
- Fhl3: (TS23, RNA in situ)
- Fhl5: (TS23, RNA in situ)
- Fiz1: (TS23, RNA in situ)
- Flii: (TS23, RNA in situ)
- Fos: (TS23, RNA in situ)
- Fosb: (TS23, RNA in situ)
- Fosl2: (TS23, RNA in situ)
- Foxa1: (TS25, RNA in situ); (TS23, RNA in situ)
- Foxa2: (TS25, RNA in situ); (TS23, immunohistochemistry)
- Foxa3 (forkhead box A3): (TS23, RNA in situ)
- Foxc1: (TS23, RNA in situ)
- Foxd2: (TS23, RNA in situ)
- Foxf1: (TS25, RNA in situ)
- Foxg1 (forkhead box G1): (TS23, RNA in situ)
- Foxj2: (TS23, RNA in situ)
- Foxj3: (TS23, RNA in situ)
- Foxk1: (TS23, RNA in situ)
- Foxk2: (TS23, RNA in situ)
- Foxl2: (TS23, RNA in situ)
- Foxm1: (TS23, RNA in situ)
- Foxn3: (TS23, RNA in situ)
- Foxo1: (TS23, RNA in situ)
- Foxo3: (TS23, RNA in situ)
- Foxp1: (TS23, RNA in situ)
- Foxp3: (TS23, RNA in situ)
- Frzb: (TS25, RNA in situ)
- Fst: (TS23, RNA in situ)
- Fxyd6: (TS23, RNA in situ)
- Fzd2: (TS23, RNA in situ)
- Fzd4 (frizzled class receptor 4): (TS23, RNA in situ)
- Fzd6: (TS23, RNA in situ)
- Fzd7 (frizzled class receptor 7): (TS25, RNA in situ); (TS23, RNA in situ)
- Gas2: (TS23, RNA in situ)
- Gata2: (TS23, RNA in situ); (TS25, RNA in situ)
- Gata3: (TS23, RNA in situ)
- Gatad2b: (TS23, RNA in situ)
- Gcm2: (TS23, RNA in situ)
- Gdf10: (TS23, RNA in situ)
- Gfra1: (TS23, RNA in situ)
- Gfra3: (TS23, RNA in situ)
- Ggnbp2 (gametogenetin binding protein 2): (TS23, RNA in situ)
- Git2: (TS23, RNA in situ)
- Gli1: (TS23, RNA in situ)
- Gli3: (TS23, RNA in situ)
- Glis1 (GLIS family zinc finger 1): (TS23, RNA in situ)
- Gm2381: (TS23, RNA in situ)
- Gna11: (TS23, RNA in situ)
- Gnao1 (guanine nucleotide binding protein, alpha O): (TS23, RNA in situ)
- Gnb5: (TS23, RNA in situ)
- Grb10 (growth factor receptor bound protein 10): (TS23, RNA in situ)
- Grb2: (TS23, RNA in situ)
- Grhl1: (TS24, RNA in situ) PMID:16831572; (TS23, RNA in situ)
- Grhl2: (TS25, RNA in situ); (TS24, RNA in situ) PMID:16831572; 1 more
- Grhl3: (TS24, RNA in situ) PMID:16831572
- Grik5: (TS23, RNA in situ)
- Grin2c: (TS23, RNA in situ)
- Gsc (goosecoid homeobox): (TS23, RNA in situ)
- Gsto1: (TS23, RNA in situ)
- Gsx1: (TS23, RNA in situ)
- Gsx2: (TS23, RNA in situ)
- Gtf2e1: (TS23, RNA in situ)
- Gtf2h2: (TS23, RNA in situ)
- Gtf2h3: (TS23, RNA in situ)
- Gtf2i: (TS23, RNA in situ)
- Gtf3a: (TS23, RNA in situ)
- Gtf3c1: (TS23, RNA in situ)
- Gzf1: (TS23, RNA in situ)
- H2-D1: (TS23, RNA in situ)
- H2-DMa: (TS23, RNA in situ)
- Hand1: (TS23, RNA in situ)
- Hand2: (TS23, RNA in situ)
- Hbp1: (TS23, RNA in situ)
- Hdac2: (TS23, RNA in situ)
- Hes1: (TS23, RNA in situ)
- Hes3 (hes family bHLH transcription factor 3): (TS23, RNA in situ)
- Hes6: (TS23, RNA in situ)
- Hes7: (TS23, RNA in situ)
- Hey1: (TS23, RNA in situ)
- Hey2 (hairy/enhancer-of-split related with YRPW motif 2): (TS23, RNA in situ)
- Heyl: (TS23, RNA in situ)
- Hhip: (TS23, RNA in situ)
- Hic1: (TS23, RNA in situ)
- Hif3a: (TS23, RNA in situ)
- Hinfp: (TS23, RNA in situ)
- Hivep1: (TS23, RNA in situ)
- Hivep3: (TS23, RNA in situ)
- Hltf: (TS23, RNA in situ)
- Hlx: (TS23, RNA in situ)
- Hmg20a: (TS23, RNA in situ)
- Hmg20b: (TS23, RNA in situ)
- Hmga1 (high mobility group AT-hook 1): (TS23, RNA in situ)
- Hmga2: (TS23, RNA in situ)
- Hmgb1: (TS23, RNA in situ)
- Hmgb2: (TS23, RNA in situ)
- Hmgb3: (TS23, RNA in situ)
- Hmgn2: (TS23, RNA in situ)
- Hmgn3: (TS23, RNA in situ)
- Hmx1: (TS23, RNA in situ)
- Hnf4g: (TS23, RNA in situ)
- Hopx (HOP homeobox): (TS23, RNA in situ)
- Hoxa11os: (TS23, RNA in situ)
- Hoxa13: (TS23, RT-PCR) PMID:10210434; (TS23, knock-in reporter) PMID:12783783
- Hoxa5: (TS23, RNA in situ)
- Hoxa9: (TS23, RNA in situ)
- Hoxb13: (TS23, RNA in situ)
- Hoxb4: (TS23, RNA in situ)
- Hoxb8: (TS23, RNA in situ)
- Hoxb9 (homeobox B9): (TS23, RNA in situ)
- Hoxc10: (TS23, RNA in situ) PMID:9510030
- Hoxc11: (TS23, RNA in situ) PMID:9510030; (TS23, RNA in situ)
- Hoxc5: (TS23, RNA in situ)
- Hoxc6: (TS23, RNA in situ)
- Hoxc8: (TS23, RNA in situ)
- Hoxd10: (TS23, RNA in situ)
- Hoxd11: (TS23, RNA in situ)
- Hoxd12 (homeobox D12): (TS23, RNA in situ)
- Hoxd13: (TS23, RNA in situ); (TS23, RT-PCR) PMID:10210434; 1 more
- Hoxd3: (TS23, RNA in situ)
- Hr: (TS23, RNA in situ)
- Hsf2: (TS23, RNA in situ)
- Ibtk: (TS23, RNA in situ)
- Id1: (TS23, RNA in situ)
- Id2: (TS23, RNA in situ)
- Id3: (TS23, RNA in situ)
- Id4: (TS23, RNA in situ)
- Ifitm3: (TS23, RNA in situ)
- Ift54: (TS23, RNA in situ)
- Igbp1b (immunoglobulin (CD79A) binding protein 1b): (TS23, RNA in situ)
- Igf1: (TS23, RNA in situ)
- Ighmbp2: (TS23, RNA in situ)
- Ikbkb: (TS23, RNA in situ)
- Ikbkg: (TS23, RNA in situ)
- Ikzf2: (TS23, RNA in situ)
- Ilf3: (TS23, RNA in situ); (TS25, RNA in situ)
- Ing1 (inhibitor of growth family, member 1): (TS23, RNA in situ)
- Ing2: (TS23, RNA in situ)
- Ing3: (TS23, RNA in situ)
- Ing4: (TS23, RNA in situ)
- Ing5: (TS23, RNA in situ)
- Irf9: (TS23, RNA in situ)
- Irx1: (TS23, RNA in situ)
- Irx2: (TS23, RNA in situ)
- Irx5: (TS23, RNA in situ)
- Irx6: (TS23, RNA in situ)
- Isl1: (TS23, immunohistochemistry); (TS28, RT-PCR) PMID:31558700; 1 more
- Isl2: (TS23, RNA in situ)
- Isx: (TS23, RNA in situ)
- Itga3: (TS25, RNA in situ)
- Itga4: (TS25, RNA in situ)
- Itga6 (integrin alpha 6): (TS25, RNA in situ)
- Itpripl2: (TS23, RNA in situ)
- Jade2 (jade family PHD finger 2): (TS23, RNA in situ)
- Jag1: (TS25, RNA in situ); (TS23, RNA in situ)
- Jarid2: (TS23, RNA in situ)
- Jdp2: (TS23, RNA in situ)
- Jrk: (TS23, RNA in situ)
- Jun: (TS23, RNA in situ)
- Junb: (TS23, RNA in situ)
- Kat2a: (TS23, RNA in situ)
- Kctd13 (potassium channel tetramerisation domain containing 13): (TS26, immunohistochemistry) PMID:36196997
- Kctd5: (TS23, RNA in situ)
- Kdelr1: (TS23, RNA in situ)
- Kdm1a: (TS25, RNA in situ); (TS27, RNA in situ); 4 more
- Kdm4b: (TS23, RNA in situ)
- Kdm5b: (TS23, RNA in situ)
- Kdm5d: (TS23, RNA in situ)
- Kdr: (TS25, RNA in situ)
- Kif1a: (TS23, RNA in situ)
- Kit: (TS25, RNA in situ)
- Klf1: (TS23, RNA in situ)
- Klf10: (TS23, RNA in situ)
- Klf11: (TS23, RNA in situ)
- Klf12: (TS23, RNA in situ)
- Klf13: (TS23, RNA in situ)
- Klf17: (TS23, RNA in situ)
- Klf3: (TS23, RNA in situ)
- Klf5: (TS23, RNA in situ)
- Klf6: (TS23, RNA in situ)
- Klf7: (TS23, RNA in situ)
- Klhl21: (TS23, RNA in situ)
- Klhl26: (TS23, RNA in situ)
- Klhl40: (TS23, RNA in situ)
- Klhl42: (TS23, RNA in situ)
- Klhl9: (TS23, RNA in situ)
- Kmt5b: (TS23, RNA in situ)
- Kremen1: (TS25, RNA in situ)
- Krt14: (TS25, RNA in situ)
- Krt20: (TS25, RNA in situ)
- Krt5: (TS26, RNA in situ); (TS23, immunohistochemistry)
- Krt7: (TS25, RNA in situ)
- Lamtor3: (TS23, RNA in situ)
- Lbx1: (TS23, RNA in situ)
- Lcor: (TS23, RNA in situ)
- Ldb1: (TS23, RNA in situ)
- Ldb2: (TS23, RNA in situ)
- Ldb3: (TS27, RNA in situ)
- Ldlr: (TS23, RNA in situ)
- Lef1: (TS28, RNA in situ); (TS23, RNA in situ); 1 more
- Lhx4: (TS23, RNA in situ)
- Lhx8: (TS23, RNA in situ)
- Limd1: (TS23, RNA in situ)
- Limk1: (TS23, RNA in situ)
- Limk2: (TS23, RNA in situ)
- Lims2: (TS23, RNA in situ)
- Litaf: (TS23, RNA in situ)
- Llgl1: (TS23, RNA in situ)
- Lmo1: (TS23, RNA in situ)
- Lmo2: (TS23, RNA in situ)
- Lmo4 (LIM domain only 4): (TS23, RNA in situ)
- Lpar1: (TS23, RNA in situ)
- Lpp: (TS23, RNA in situ)
- Lrp1: (TS23, RNA in situ)
- Lrp10: (TS23, RNA in situ)
- Lrp4: (TS23, RNA in situ)
- Lrp5: (TS25, RNA in situ); (TS28, RNA in situ)
- Lrpap1 (low density lipoprotein receptor-related protein associated protein 1): (TS23, RNA in situ)
- Lsr: (TS23, RNA in situ)
- Ltbp1: (TS23, RNA in situ)
- Ltn1 (listerin E3 ubiquitin protein ligase 1): (TS23, RNA in situ)
- Lztr1: (TS23, RNA in situ)
- Macf1: (TS23, RNA in situ)
- Mafb (MAF bZIP transcription factor B): (TS23, RNA in situ)
- Mafk: (TS23, RNA in situ)
- Maml1: (TS23, RNA in situ)
- Maml3 (mastermind like transcriptional coactivator 3): (TS23, RNA in situ)
- Map2k2: (TS23, RNA in situ)
- Map2k7: (TS23, RNA in situ)
- Map3k12: (TS23, RNA in situ)
- Map3k20 (mitogen-activated protein kinase kinase kinase 20): (TS23, RNA in situ)
- Map3k4: (TS23, RNA in situ)
- Map4k2: (TS23, RNA in situ)
- Map4k3: (TS23, RNA in situ)
- Mapk10 (mitogen-activated protein kinase 10): (TS23, RNA in situ)
- Mapk8ip2: (TS23, RNA in situ)
- Mapk8ip3: (TS23, RNA in situ)
- Mapk9: (TS23, RNA in situ)
- Mapkapk3: (TS23, RNA in situ)
- Max: (TS23, RNA in situ)
- Maz: (TS23, RNA in situ)
- Mbd2: (TS24, RNA in situ); (TS23, RNA in situ); 2 more
- Mbnl1: (TS23, RNA in situ)
- Mbnl3: (TS23, RNA in situ)
- Mecom: (TS23, RNA in situ)
- Med23 (mediator complex subunit 23): (TS23, RNA in situ)
- Med24: (TS23, RNA in situ)
- Med27: (TS23, RNA in situ)
- Med6: (TS23, RNA in situ)
- Mef2b: (TS23, RNA in situ)
- Meis1: (TS23, RNA in situ)
- Meis3: (TS23, RNA in situ)
- Meox1 (mesenchyme homeobox 1): (TS23, RNA in situ)
- Mesp2: (TS23, RNA in situ)
- Mettl3: (TS23, RNA in situ)
- Mex3c: (TS23, RNA in situ)
- Mga: (TS23, RNA in situ)
- Mgrn1: (TS23, RNA in situ)
- Mier3: (TS23, RNA in situ)
- Mif: (TS25, RNA in situ)
- Mkrn1: (TS23, RNA in situ)
- Mllt10 (myeloid/lymphoid or mixed-lineage leukemia; translocated to, 10): (TS23, RNA in situ)
- Mllt6: (TS23, RNA in situ)
- Mlxip: (TS23, RNA in situ)
- Mnt: (TS23, RNA in situ)
- Morc4 (microrchidia 4): (TS23, RNA in situ)
- Morf4l1: (TS23, RNA in situ)
- Morf4l2: (TS23, RNA in situ)
- Mpnd: (TS23, RNA in situ)
- Mrpl24: (TS23, RNA in situ)
- Mrps17: (TS23, RNA in situ)
- Mrps25: (TS23, RNA in situ)
- Mrto4: (TS23, RNA in situ)
- Msrb1: (TS23, RNA in situ)
- Msx1: (TS25, RNA in situ)
- Msx2: (TS23, RNA in situ)
- Mta1: (TS23, RNA in situ)
- Mta3: (TS23, RNA in situ)
- Mtdh: (TS23, RNA in situ)
- Mtf2: (TS23, RNA in situ)
- Muc15 (mucin 15): (TS23, RNA in situ)
- Mxd3: (TS23, RNA in situ)
- Myb: (TS23, RNA in situ)
- Mybl2: (TS23, RNA in situ)
- Myc: (TS23, RNA in situ)
- Mycl: (TS23, RNA in situ)
- Mycn: (TS23, RNA in situ)
- Myf5: (TS23, RNA in situ)
- Myl9: (TS23, RNA in situ)
- Mynn: (TS23, RNA in situ)
- Myo5b: (TS23, RNA in situ)
- Myog: (TS23, RNA in situ)
- Mzf1: (TS23, RNA in situ)
- Nab2: (TS23, RNA in situ)
- Naip2: (TS23, RNA in situ)
- Naip5: (TS23, RNA in situ)
- Nbr1: (TS23, RNA in situ)
- Ncoa1: (TS23, RNA in situ)
- Ncoa3: (TS23, RNA in situ)
- Ncor1: (TS23, RNA in situ)
- Ncstn: (TS23, RNA in situ)
- Ndrg1: (TS23, RNA in situ)
- Ndrg2: (TS23, RNA in situ)
- Ndrg4 (N-myc downstream regulated gene 4): (TS23, RNA in situ)
- Nelfa: (TS23, RNA in situ)
- Nell1: (TS23, RNA in situ)
- Neurod1: (TS23, RNA in situ)
- Neurod4: (TS23, RNA in situ)
- Neurod6: (TS23, RNA in situ)
- Neurog1: (TS23, RNA in situ)
- Nfatc2: (TS23, RNA in situ)
- Nfatc3: (TS23, RNA in situ)
- Nfatc4: (TS23, RNA in situ)
- Nfe2: (TS23, RNA in situ)
- Nfia: (TS23, RNA in situ)
- Nfib (nuclear factor I/B): (TS23, RNA in situ)
- Nfic: (TS23, RNA in situ)
- Nfix: (TS23, RNA in situ)
- Nfkb1: (TS23, RNA in situ)
- Nfkb2: (TS23, RNA in situ)
- Nfkbiz: (TS23, RNA in situ)
- Nfx1: (TS23, RNA in situ)
- Nfya: (TS23, RNA in situ)
- Nfyc: (TS23, RNA in situ)
- Ngfr: (TS23, RNA in situ)
- Nherf1 (NHERF family PDZ scaffold protein 1): (TS23, RNA in situ)
- Nhlh1: (TS23, RNA in situ)
- Nhlh2: (TS23, RNA in situ)
- Nid2: (TS23, RNA in situ)
- Nif3l1: (TS23, RNA in situ)
- Ninj1: (TS23, RNA in situ)
- Nkx2-1: (TS23, RNA in situ)
- Nkx3-1: (TS26, RNA in situ); (TS28, RNA in situ); 2 more
- Nkx3-2: (TS23, RNA in situ)
- Noazfp: (TS23, RNA in situ)
- Npas1 (neuronal PAS domain protein 1): (TS23, RNA in situ)
- Npas2: (TS23, RNA in situ)
- Nr1d1: (TS23, RNA in situ)
- Nr1h2: (TS23, RNA in situ)
- Nr1i3: (TS23, RNA in situ)
- Nr2c1: (TS23, RNA in situ)
- Nr2c2: (TS23, RNA in situ)
- Nr2e1 (nuclear receptor subfamily 2, group E, member 1): (TS23, RNA in situ)
- Nr2f1: (TS23, RNA in situ)
- Nr2f2: (TS23, RNA in situ)
- Nr2f6: (TS23, RNA in situ)
- Nr3c1: (TS23, RNA in situ)
- Nr4a1: (TS23, RNA in situ)
- Nr4a2: (TS23, RNA in situ)
- Nr4a3: (TS23, RNA in situ)

Structure: urethra of male
The urethra of male (TS:23-TS:28). From TS:23 to TS:27, urethra of male is comprised of pelvic urethra of male and phallic urethra of male. At TS:28, urethra of male is comprised of prostatic urethra, pelvic urethra of male and penile urethra.
Identifier: EMAPA:18692
Parent terms: is a urethra; part of urinary system
Child terms with annotated genes: phallic urethra of male (108); pelvic urethra of male (296); bulbourethral gland of male (14); prostate gland (1153); male urethral gland (9); prostatic urethra (28); penile urethra (5); verumontanum (1); male urethral gland bud (1)
